NR2F1 (nuclear receptor subfamily 2 group F member 1)
Homo sapiens, ChEA3 tissue library, lymphatic

Content: genes co-expressed with the factor in samples of this tissue

Co-expressed genes (300):
CALU, C8orf48, ASAP2, NOMO1, CKAP4, SERPINH1, ITGA3, PXDN, SPESP1, FKBP10, APP, SHC1, LOXL2, FOXC2, CYTL1, EHD2, SYDE1, LTBP1, MCFD2, IGF2BP2, BCAR1, UBTD1, RP11-566K11.2, FBLIM1, ARMCX2,
APLP2, NYAP1, CDC42BPB, WWTR1, TSPAN9, RP11-322E11.6, TIMP2, LAMB1, CAV1, ITGA5, LOX, CDK2AP1, FAM162B, HRH1, LAMC1, PCDHGA12, ANXA5, DAGLA, DCBLD2, ANXA2, ANXA2P1, FBXL7, MARVELD1, EVC, TSPAN5,
BMP1, SRPX2, PCDHGA11, WLS, DNAJB4, ASPH, NXN, GNG12, CAVIN1, PTPN14, THSD4, TBX1, DDAH1, DBN1, FOXL1, RBFOX2, SHISA4, PLOD2, CCNYL1, HERC2P7, MFAP2, TNFRSF10B, SH3GL1, ZNRF2P1, CD276,
FRMD6, POPDC3, CTB-60B18.10, NRARP, VEPH1, CIMAP1D, SORBS2, S100A16, GNA11, SHROOM2, HOXA4, AC108463.2, HMGA2, CLIC4, GBX2, CERCAM, GSTT2, GIPC1, P3H4, NID1, RP11-386G11.11, PRRG1, NLGN2, EVA1B, TULP3,
NFE2L1, RP11-989E6.13, IGFBP4, NACAD, ADGRL4, SEPTIN10, BNC1, VN1R110P, ITGB5, CAV2, ARSJ, MTUS1, TUSC3, POFUT1, RP11-174O3.1, NIBAN2, PARVA, PLOD1, RTN4, GPX8, CLEC14A, PLBD2, KIF1C, CHSY3, NRSN2,
EFEMP1, AFAP1, CDH5, YAP1, PCDHGB7, PHLDA1, FBLL1, MDFI, VAMP3, MT2A, CTB-60B18.22, TMED7, IRX5, CAVIN3, HOXA7, DIRAS3, RCN1, NOVA2, SEPTIN2, SOX18, TUBB6, GNB4, HOXB8, PDIA5, PURG,
PRSS23, LINC02693, ARPC1A, WFS1, BACE1, LRRC8A, TJP1, CYB5R3, RGMB, ARAP3, ARHGEF17, SRPX, CBARP, GPSM1, MTND6P3, CTDSPL, NHSL1, RAI14, EPN2, PHLDA2, HOXD1, NOMO3, ARHGAP23, TRNP1, CACNG6,
STEAP1B, TNFAIP1, ZC3H7B, GLCE, ARRB1, CLDN11, BOK, KIF3C, RHOJ, PPP2CB, SLC6A15, IKBIP, RBMS2, FJX1, HHIP, SGMS2, RP11-101E5.7, ALX1, MANSC1, FLRT2, FABP5P7, RHOBTB3, SHB, TSPAN18, TSLIG3A,
PON2, CAVIN2, MYO1C, JCAD, PAPSS2, CDKN2A, RP11-212D19.4, CLEC11A, CALR, AC004870.5, ADAM9, CDC42BPA, FGFR1, LIMA1, VIM, ITGB1, NETO2, TGFB2, ACTN1, PTMS, RP11-760D2.7, EPAS1, TMEM88, GPC1, ITGA6,
MYOF, RAB5C, MFAP3L, HOXB7, SMURF2, MYCT1, SATB2, CORO1C, CD59, CRIM1, PCDHGA3, FLNC, COLEC12, SMAD1, STK32B, ECM1, PCDHGB4, RIN1, CAPN2, CTD-2135J3.4, CTNND1, SNX7, HOXD10, HMGA1P1, AC009065.1,
WWC2, POLR3G, SLC30A3, GS1-184P14.2, TMEM184B, ARMCX3, ATP6V1G3, CDKN2B, CTTN, FTH1P15, BEX3, REXO2, PCDHGC5, NPTX2, SNRPEP4, FKBP14, BMP4, AOX1, PLS3, RPSAP52, TCF15, YAP1P1, ERG, FAM27E2, RTN4RL1,
PLA2R1, RPL13AP5, RP13-444K19.1, MDK, RPSAP73, RP11-748H22.1, MATN3, CLIP3, TUBB2BP1, NR2F2, AGRN, AMOTL1, NECTIN2, GJD3, KIRREL1, PIERCE2, TEAD2, HOXD9, EFNB2, PPFIBP1, CDH13, CPNE2, KDELR1, GRIN2D, PGAP4
